# HSF1 (stress-responsive transcription factor HSF1)

Organism: Saccharomyces cerevisiae
Source: TFLink, small-scale evidence

Targets (56):
- AHA1 (Aha1p): array technology/partial DNA sequence identification by hybridization,chromatin immunoprecipitation array,chromatin immunoprecipitation assay,full identification by RNA sequencing,quantitative pcr [GTRD,Yeastract]; PMID 16926161, 30332327, 12399584, 15647283, 15343339, 20385592 and 5 more
- ALD3 (aldehyde dehydrogenase (NAD(+)) ALD3): array technology/partial DNA sequence identification by hybridization,northern blot [Yeastract]; PMID 16926161, 15647283, 24170807
- ALD5 (aldehyde dehydrogenase (NAD(P)(+)) ALD5): array technology/partial DNA sequence identification by hybridization,northern blot [Yeastract]; PMID 16926161, 15647283, 20385592, 24170807
- BTN2 (Btn2p): array technology/partial DNA sequence identification by hybridization,chromatin immunoprecipitation array,chromatin immunoprecipitation assay,full identification by RNA sequencing,quantitative pcr,quantitative reverse transcription pcr,reverse transcription pcr [GTRD,Yeastract]; PMID 16926161, 24894977, 12399584, 30332327, 15647283, 15343339 and 8 more
- CPR6 (peptidylprolyl isomerase CPR6): array technology/partial DNA sequence identification by hybridization,chromatin immunoprecipitation array,chromatin immunoprecipitation assay,full identification by RNA sequencing,northern blot,quantitative pcr,reverse transcription pcr [GTRD,Yeastract]; PMID 10480867, 30332327, 12399584, 15647283, 16926161, 15343339 and 8 more
- CTT1 (catalase T): northern blot [Yeastract]; PMID 15647283, 24170807
- CUP1-1 (metallothionein CUP1-1): array technology/partial DNA sequence identification by hybridization,chromatin immunoprecipitation array,chromatin immunoprecipitation assay,northern blot,reverse transcription pcr [Yeastract]; PMID 16926161, 30332327, 15647283, 14612437, 7969152, 1996089 and 6 more
- CUP1-2 (metallothionein CUP1-2): array technology/partial DNA sequence identification by hybridization,chromatin immunoprecipitation array,chromatin immunoprecipitation assay,northern blot [Yeastract]; PMID 16926161, 30332327, 15647283, 14612437, 7969152, 1996089 and 5 more
- CUR1 (Cur1p): chromatin immunoprecipitation array,chromatin immunoprecipitation assay,full identification by RNA sequencing,quantitative pcr [GTRD,Yeastract]; PMID 30332327, 12399584, 15343339, 27320198, 27924024, 24170807 and 1 more
- CWP1 (Cwp1p): array technology/partial DNA sequence identification by hybridization,chromatin immunoprecipitation assay,northern blot,reverse transcription pcr [GTRD,Yeastract]; PMID 15647283, 15947197, 20385592, 27924024, 24170807
- CYC1 (cytochrome c isoform 1): array technology/partial DNA sequence identification by hybridization,tag visualisation by enzyme assay [Yeastract]; PMID 24170807, 16926161, 15647283, 16880382
- DNM1 (dynamin-related GTPase DNM1): experimental interaction detection [Yeastract]; PMID 10411744, 24170807
- ERO1 (ER oxidoreductin): array technology/partial DNA sequence identification by hybridization,chromatin immunoprecipitation array,chromatin immunoprecipitation assay,northern blot [GTRD,Yeastract]; PMID 16926161, 15647283, 16292667, 15343339, 16880382, 27924024 and 2 more
- FES1 (Hsp70 nucleotide exchange factor FES1): array technology/partial DNA sequence identification by hybridization,chromatin immunoprecipitation array,chromatin immunoprecipitation assay,full identification by RNA sequencing,quantitative pcr [GTRD,Yeastract]; PMID 15647283, 30332327, 15343339, 27320198, 16880382, 27924024 and 3 more
- FSH1 (putative serine hydrolase): array technology/partial DNA sequence identification by hybridization,chromatin immunoprecipitation array,chromatin immunoprecipitation assay,tag visualisation by enzyme assay [GTRD,Yeastract]; PMID 15647283, 15343339, 20385592, 16880382, 27924024, 24170807
- GSY1 (glycogen (starch) synthase GSY1): reverse transcription pcr [Yeastract]; PMID 18270585, 24170807
- GSY2 (glycogen (starch) synthase GSY2): reverse transcription pcr [Yeastract]; PMID 18270585, 24170807
- HCH1 (Hch1p): array technology/partial DNA sequence identification by hybridization,chromatin immunoprecipitation array,chromatin immunoprecipitation assay,full identification by RNA sequencing,quantitative pcr [GTRD,Yeastract]; PMID 16926161, 30332327, 12399584, 15343339, 20385592, 27320198 and 4 more
- HSC82 (Hsp90 family chaperone HSC82): array technology/partial DNA sequence identification by hybridization,chromatin immunoprecipitation array,chromatin immunoprecipitation assay,experimental interaction detection,full identification by RNA sequencing,quantitative pcr [GTRD,Yeastract]; PMID 30332327, 9296388, 10411744, 15343339, 20385592, 27320198 and 4 more
- HSP10 (Hsp10p): array technology/partial DNA sequence identification by hybridization,chromatin immunoprecipitation array,chromatin immunoprecipitation assay,full identification by RNA sequencing,quantitative pcr,reverse transcription pcr [GTRD,Yeastract]; PMID 15647283, 30332327, 17586717, 16709784, 27924024, 24170807 and 1 more
- HSP104 (chaperone ATPase HSP104): array technology/partial DNA sequence identification by hybridization,chromatin immunoprecipitation array,chromatin immunoprecipitation assay,experimental interaction detection,full identification by RNA sequencing,northern blot,quantitative pcr,western blot [GTRD,Yeastract]; PMID 7651408, 30332327, 12399584, 15647283, 10411744, 11260469 and 8 more
- HSP12 (lipid-binding protein HSP12): array technology/partial DNA sequence identification by hybridization,chromatin immunoprecipitation array,chromatin immunoprecipitation assay,experimental interaction detection,northern blot,reverse transcription pcr [GTRD,Yeastract]; PMID 16926161, 15647283, 18070923, 10411744, 16880382, 16709784 and 4 more
- HSP26 (chaperone protein HSP26): array technology/partial DNA sequence identification by hybridization,chromatin immunoprecipitation array,chromatin immunoprecipitation assay,experimental interaction detection,full identification by RNA sequencing,northern blot,reverse transcription pcr [GTRD,Yeastract]; PMID 7651408, 30332327, 15647283, 16926161, 10411744, 11260469 and 6 more
- HSP30 (Hsp30p): array technology/partial DNA sequence identification by hybridization,chromatin immunoprecipitation array,chromatin immunoprecipitation assay,full identification by RNA sequencing,northern blot [GTRD,Yeastract]; PMID 15647283, 30332327, 15343339, 20385592, 16880382, 27924024 and 2 more
- HSP31 (glutathione-independent methylglyoxalase): tag visualisation by enzyme assay [Yeastract]; PMID 27984092, 24170807
- HSP42 (heat shock protein HSP42): array technology/partial DNA sequence identification by hybridization,chromatin immunoprecipitation array,chromatin immunoprecipitation assay,experimental interaction detection,full identification by RNA sequencing,quantitative pcr [GTRD,Yeastract]; PMID 16926161, 30332327, 12399584, 15647283, 10411744, 15343339 and 7 more
- HSP60 (chaperone ATPase HSP60): array technology/partial DNA sequence identification by hybridization,chromatin immunoprecipitation array,chromatin immunoprecipitation assay,experimental interaction detection,full identification by RNA sequencing,quantitative pcr [GTRD,Yeastract]; PMID 30332327, 10411744, 15343339, 20385592, 27924024, 24170807 and 1 more
- HSP78 (chaperone ATPase HSP78): array technology/partial DNA sequence identification by hybridization,chromatin immunoprecipitation array,chromatin immunoprecipitation assay,experimental interaction detection,full identification by RNA sequencing,northern blot,quantitative pcr,reverse transcription pcr [GTRD,Yeastract]; PMID 16926161, 30332327, 15647283, 10411744, 15343339, 18270585 and 5 more
- HSP82 (Hsp90 family chaperone HSP82): array technology/partial DNA sequence identification by hybridization,chromatin immunoprecipitation array,chromatin immunoprecipitation assay,experimental interaction detection,footprinting,full identification by RNA sequencing,northern blot,reverse transcription pcr [GTRD,Yeastract]; PMID 16926161, 15647283, 18070923, 9296388, 10411744, 30332327 and 9 more
- HXT5 (hexose transporter HXT5): array technology/partial DNA sequence identification by hybridization,northern blot [Yeastract]; PMID 16926161, 15647283, 24170807
- MBF1 (multiprotein-bridging factor 1): chromatin immunoprecipitation array,chromatin immunoprecipitation assay,full identification by RNA sequencing,quantitative pcr [GTRD,Yeastract]; PMID 30332327, 12399584, 27320198, 27924024, 24170807, 27979920
- MDJ1 (Mdj1p): array technology/partial DNA sequence identification by hybridization,chromatin immunoprecipitation array,chromatin immunoprecipitation assay,full identification by RNA sequencing,quantitative pcr,tag visualisation by enzyme assay [GTRD,Yeastract]; PMID 16926161, 30332327, 12399584, 15647283, 15343339, 27320198 and 5 more
- MHP1 (Mhp1p): array technology/partial DNA sequence identification by hybridization,chromatin immunoprecipitation assay,northern blot [GTRD,Yeastract]; PMID 15647283, 20385592, 16880382, 27924024, 24170807
- PGM2 (phosphoglucomutase PGM2): array technology/partial DNA sequence identification by hybridization,northern blot [Yeastract]; PMID 15647283, 20385592, 24170807
- PMR1 (Ca(2+)/Mn(2+)-transporting P-type ATPase PMR1): chromatin immunoprecipitation array,electrophoretic mobility shift assay [Yeastract]; PMID 15647283, 24170807, 16709784
- PNS1 (Pns1p): array technology/partial DNA sequence identification by hybridization,northern blot [Yeastract]; PMID 16926161, 15647283, 24170807
- RPN4 (stress-regulated transcription factor RPN4): array technology/partial DNA sequence identification by hybridization,chromatin immunoprecipitation array,chromatin immunoprecipitation assay,full identification by RNA sequencing,quantitative pcr,reverse transcription pcr [GTRD,Yeastract]; PMID 30332327, 12399584, 16556235, 15343339, 16709784, 18359875 and 4 more
- RTS3 (Rts3p): array technology/partial DNA sequence identification by hybridization,chromatin immunoprecipitation array,chromatin immunoprecipitation assay,quantitative pcr [GTRD,Yeastract]; PMID 30332327, 15343339, 16880382, 16709784, 27924024, 24170807 and 1 more
- SBP1 (Sbp1p): array technology/partial DNA sequence identification by hybridization,western blot [Yeastract]; PMID 24170807, 7651408, 20385592, 16880382
- SGT2 (Sgt2p): array technology/partial DNA sequence identification by hybridization,chromatin immunoprecipitation array,chromatin immunoprecipitation assay,reverse transcription pcr [GTRD,Yeastract]; PMID 15647283, 15343339, 17586717, 20385592, 16880382, 16709784 and 2 more
- SIP4 (Sip4p): array technology/partial DNA sequence identification by hybridization,northern blot [Yeastract]; PMID 24170807, 16926161, 15647283, 16880382
- SIS1 (type II HSP40 co-chaperone SIS1): array technology/partial DNA sequence identification by hybridization,chromatin immunoprecipitation array,chromatin immunoprecipitation assay,full identification by RNA sequencing,quantitative pcr [GTRD,Yeastract]; PMID 16926161, 30332327, 12399584, 15647283, 15343339, 17586717 and 6 more
- SPI1 (Spi1p): array technology/partial DNA sequence identification by hybridization,chromatin immunoprecipitation assay,full identification by RNA sequencing,reverse transcription pcr [GTRD,Yeastract]; PMID 16926161, 15647283, 30332327, 15947197, 16880382, 27924024 and 1 more
- SSA1 (Hsp70 family ATPase SSA1): array technology/partial DNA sequence identification by hybridization,chromatin immunoprecipitation array,chromatin immunoprecipitation assay,electrophoretic mobility shift assay,experimental interaction detection,full identification by RNA sequencing,northern blot,quantitative pcr,western blot [GTRD,Yeastract]; PMID 7651408, 15647283, 12399584, 30332327, 10411744, 15343339 and 9 more
- SSA2 (Hsp70 family chaperone SSA2): array technology/partial DNA sequence identification by hybridization,chromatin immunoprecipitation array,chromatin immunoprecipitation assay,experimental interaction detection,full identification by RNA sequencing,western blot [GTRD,Yeastract]; PMID 15647283, 12399584, 30332327, 10411744, 20385592, 29393852 and 5 more
- SSA3 (Hsp70 family ATPase SSA3): array technology/partial DNA sequence identification by hybridization,chromatin immunoprecipitation array,chromatin immunoprecipitation assay,experimental interaction detection,northern blot,reverse transcription pcr,tag visualisation by enzyme assay,western blot [GTRD,Yeastract]; PMID 7651408, 15647283, 16926161, 10411744, 17910533, 18270585 and 9 more
- SSA4 (Hsp70 family chaperone SSA4): array technology/partial DNA sequence identification by hybridization,chromatin immunoprecipitation array,chromatin immunoprecipitation assay,electrophoretic mobility shift assay,experimental interaction detection,full identification by RNA sequencing,northern blot,reverse transcription pcr [GTRD,Yeastract]; PMID 7651408, 30332327, 18070923, 15647283, 10411744, 16926161 and 8 more
- SSB1 (Hsp70 family ATPase SSB1): array technology/partial DNA sequence identification by hybridization,western blot [Yeastract]; PMID 7651408, 20385592, 24170807
- SSB2 (Hsp70 family ATPase SSB2): array technology/partial DNA sequence identification by hybridization,western blot [Yeastract]; PMID 7651408, 20385592, 24170807
- SSE1 (adenyl-nucleotide exchange factor SSE1): array technology/partial DNA sequence identification by hybridization,chromatin immunoprecipitation array,chromatin immunoprecipitation assay,experimental interaction detection,full identification by RNA sequencing,northern blot,quantitative pcr [GTRD,Yeastract]; PMID 10480867, 15647283, 12399584, 30332327, 10411744, 15343339 and 5 more
- SSE2 (adenyl-nucleotide exchange factor SSE2): array technology/partial DNA sequence identification by hybridization,chromatin immunoprecipitation array,chromatin immunoprecipitation assay,experimental interaction detection,full identification by RNA sequencing,northern blot,reverse transcription pcr [GTRD,Yeastract]; PMID 16926161, 15647283, 30332327, 10411744, 15343339, 16880382 and 4 more
- STI1 (Hsp90 cochaperone STI1): array technology/partial DNA sequence identification by hybridization,chromatin immunoprecipitation array,chromatin immunoprecipitation assay,experimental interaction detection,full identification by RNA sequencing,northern blot,quantitative pcr [GTRD,Yeastract]; PMID 10480867, 30332327, 15647283, 16926161, 10411744, 15343339 and 6 more
- UBC4 (E2 ubiquitin-conjugating protein UBC4): array technology/partial DNA sequence identification by hybridization,chromatin immunoprecipitation array,chromatin immunoprecipitation assay,experimental interaction detection [GTRD,Yeastract]; PMID 15647283, 12399584, 30332327, 10411744, 15343339, 16880382 and 3 more
- YDJ1 (type I HSP40 co-chaperone YDJ1): array technology/partial DNA sequence identification by hybridization,chromatin immunoprecipitation array,chromatin immunoprecipitation assay,full identification by RNA sequencing,quantitative pcr,western blot [GTRD,Yeastract]; PMID 10480867, 15647283, 12399584, 30332327, 15343339, 20385592 and 5 more
- YOP1 (Yop1p): array technology/partial DNA sequence identification by hybridization,northern blot [Yeastract]; PMID 15647283, 20385592, 24170807
- ZEO1 (Zeo1p): array technology/partial DNA sequence identification by hybridization,chromatin immunoprecipitation array,chromatin immunoprecipitation assay,reverse transcription pcr [GTRD,Yeastract]; PMID 15647283, 15947197, 20385592, 16709784, 27924024, 24170807
